Pathway: Phenindione Action Pathway
Species: Mus musculus
Database: SMPDB, Enrichment Map gene sets
Identifier: SMP0000655
Note: members projected from human orthologs

Genes (20):
F7, Fga, F12, F8, Fgb, Klkb1, F11, F10, F9, Col1a1, F13b, F13a1, Vkorc1, F3, Plg, Ggcx, F2, F5, Fgg, Plat
